Cell type: Osteoclast precursor cell, Bone marrow
Species: Mus musculus
Database: CellMarker 2.0
Papers: Identification of multiple osteoclast precursor populations in murine bone marrow. Journal of bone and mineral research : the official journal of the American 2005 (PMID 16355275)
Tissue: Bone marrow
Condition: normal

Marker genes (5):
- Csf1r (colony stimulating factor 1 receptor): reported as CD115; experiment (PMID 16355275)
- Cd3e (CD3 antigen, epsilon polypeptide): reported as CD3; experiment (PMID 16355275)
- Kit (Kit proto-oncogene receptor tyrosine kinase): reported as CD117; experiment (PMID 16355275)
- Ptprc (protein tyrosine phosphatase receptor type C): reported as CD45R; experiment (PMID 16355275)
- Itgam (integrin alpha M): experiment (PMID 16355275)
